# Golgi lumen

Organism: Canis lupus familiaris
Source: Gene Ontology annotations
Aspect: cellular component
Evidence codes: IEA electronic annotation

The volume enclosed by the membranes of any cisterna or subcompartment of the Golgi apparatus, including the cis- and trans-Golgi networks.

Genes annotated directly (1):
- FURIN (furin, paired basic amino acid cleaving enzyme): is active in, IEA

Genes annotated directly: located in, IEA (10):
- LAMA1 (laminin subunit alpha 1)
- SDF4 (stromal cell derived factor 4)
- HS3ST1 (heparan sulfate-glucosamine 3-sulfotransferase 1)
- RAB33B (RAB33B, member RAS oncogene family)
- AGRP (agouti related neuropeptide)
- ERO1A (endoplasmic reticulum oxidoreductase 1 alpha)
- LRPAP1 (LDL receptor related protein associated protein 1)
- ZG16 (zymogen granule protein 16)
- ABCC5 (ATP binding cassette subfamily C member 5)
- HSPG2 (heparan sulfate proteoglycan 2)

Identifier: GO:0005796
Synonyms: Golgi apparatus lumen
Parent terms: is a intracellular organelle lumen; part of Golgi apparatus
